# hsa-miR-1301-3p

Organism: Homo sapiens
Source: Harmonizome dataset MiRTarBase microRNA Targets
Set type: microRNA
Association: target gene-microRNA associations from low-throughput or high-throughput microRNA targeting studies
Measurement: association by data aggregation

Genes (110):
ADCY3, ADD2, ALDOA, ANXA11, ARIH2, ASPNAT, ATP5F1A, ATP5PF, ATXN2L, ATXN7L3B, B4GALT7, BCL2L13, BICD2, BIRC5, BLCAP, CAND1, CCNH, CCT3, CD276, CDIP1, CDK5RAP2, CELF1, CEP104, CEP20, CFAP36,
CFL1, CHN1, COCH, COL6A1, COPE, CORO1C, CREBBP, CYB5D1, DCTD, DLST, DNAAF5, DYNC1I2, EBNA1BP2, FECH, FKBP8, GLI3, GNG10, H2AC20, HASPIN, HDGF, HDLBP, HIF1AN, HIGD1A, HMGA1, HMGCS1,
IMPDH1, INPP4A, KMT2E, MDH2, MICALL1, MINK1, MRPL10, MT-CO1, MT-CYB, NCOR1, NONO, NOP2, NUP133, NUTF2, PARL, PARP1, PEF1, PKM, POLB, POLR3H, PREP, RAD23B, RANGAP1, RBM42, RPA1,
RPL3, RPL35A, RPS2, RPS5, SEPHS2, SKIC8, SKP1, SON, SPECC1L, SPTBN1, SSRP1, SYNGR1, SYNJ2, TMEM41A, TMPO, TNXB, TP53BP2, TRRAP, TSR2, TUT1, TXN, TXNL4A, UBA1, UBE2J2, USP28,
VCP, VDAC1, VIM, WDFY1, WNT3, YWHAB, ZCCHC14, ZCCHC24, ZMIZ1, ZNF816

Link: http://mirtarbase.mbc.nctu.edu.tw/php/detail.php?mirtid=MIRT035957
